microRNA set: FCAR
Species: Homo sapiens
Database: miEAA, miRTarBase mature

microRNAs (14):
hsa-miR-6778-3p, hsa-miR-1281, hsa-miR-4726-3p, hsa-miR-4279, hsa-miR-1976, hsa-miR-6727-3p, hsa-miR-5685, hsa-miR-6747-3p, hsa-miR-4722-3p, hsa-miR-4690-3p, hsa-miR-122-3p, hsa-miR-6764-5p, hsa-miR-148b-3p, hsa-miR-1915-3p
